Organism: Mus musculus (genes given as human orthologs)
Source: Harmonizome dataset WikiPathways Pathways 2014
Set type: pathway

Genes (14):
AANAT, ACHE, CHAT, COMT, DBH, DDC, GAD1, GAD2, HDC, MAOA, PAH, PNMT, TH, TPH1

Gene list: Biogenic Amine Synthesis(Mus musculus)
Link: http://www.wikipathways.org/instance/WP522_r69135
